Fructose and Mannose Degradation
Mus musculus, SMPDB, Enrichment Map gene sets

Identifier: SMP0087197
Note: members projected from human orthologs

Genes (16):
Akr1b1 Aldob Amigo3 Fbp1 Fcsk Fpgt Gfus Khk Mpi Pfkfb1 Pfkl Phpt1 Pmm2 Sord Tgds Tpi1
